Organism: Drosophila melanogaster
Source: FlyBase gene groups

Mad homology domain transcription factors (MHTF) (4):
- Mad (Mothers against dpp)
- Med (Medea)
- NfI (Nuclear factor I)
- Smox (Smad on X)

High mobility group box transcription factors (HMGBTF) (24):
- Bap111 (Brahma associated protein 111kD)
- bbx (bobby sox)
- CG12104 (uncharacterized protein)
- CG4617 (uncharacterized protein)
- cic (capicua)
- D (Dichaete)
- Dsp1 (Dorsal switch protein 1)
- Hmg-2 (High mobility group protein 2)
- HmgD (High mobility group protein D)
- HmgZ (HMG protein Z)
- Lpt (Lost PHDs of trr)
- pan (pangolin)
- polybromo (polybromo)
- Sox100B (Sox100B)
- Sox102F (Sox102F)
- Sox14 (Sox box protein 14)
- Sox15 (Sox box protein 15)
- Sox21a (Sox21a)
- Sox21b (Sox21b)
- SoxN (SoxNeuro)
- Ssrp (Structure specific recognition protein)
- TFAM
- tHMG1 (testis-enriched HMG-box-containing protein 1)
- tHMG2 (testis-enriched HMG-box-containing protein 2)

Cbf domain transcription factor complex (CBFTF) (3):
- Nf-YA (Nuclear factor Y-box A)
- Nf-YB (Nuclear factor Y-box B)
- Nf-YC (Nuclear factor Y-box C)

Basic domain transcription factors (BDTF) (80):
- twi (twist)
- E(spl)mbeta-HLH (Enhancer of split mbeta, helix-loop-helix)
- tai (taiman)
- sim (single-minded)
- nau (nautilus)
- crc (cryptocephal)
- ase (asense)
- Jra (Jun-related antigen)
- ss (spineless)
- REPTOR (Repressed by TOR)
- Max (Max)
- sage (salivary gland-expressed bHLH)
- E(spl)m7-HLH (Enhancer of split m7, helix-loop-helix)
- E(spl)m8-HLH (Enhancer of split m8, helix-loop-helix)
- cato (cousin of atonal)
- crp (cropped)
- l(1)sc (lethal of scute)
- kn (knot)
- E(spl)mdelta-HLH (Enhancer of split mdelta, helix-loop-helix)
- Irbp18 (Inverted repeat binding protein 18 kDa)
- amos (absent MD neurons and olfactory sensilla)
- Fer3 (48 related 3)
- Atf6 (Atf6)
- dpn (deadpan)
- HLH4C (Helix loop helix protein 4C)
- CG33557 (uncharacterized protein)
- Clk (Clock)
- E(spl)m3-HLH (Enhancer of split m3, helix-loop-helix)
- cnc (cap-n-collar)
- sc (scute)
- Fer2 (48 related 2)
- REPTOR-BP (REPTOR-binding partner)
- E(spl)mgamma-HLH (Enhancer of split mgamma, helix-loop-helix)
- Hey (Hairy/E(spl)-related with YRPW motif)
- sisA (sisterless A)
- Usf (Usf)
- gt (giant)
- ato (atonal)
- HLH54F (HLH54F)
- Met (Methoprene-tolerant)
- HLH3B (Helix loop helix protein 3B)
- Hand (hand)
- trh (trachealess)
- CrebB (Cyclic-AMP response element binding protein B)
- cyc (cycle)
- E(spl)m5-HLH (Enhancer of split m5, helix-loop-helix)
- Atf-2
- maf-S (maf-S)
- tap (target of Poxn)
- tgo (tango)
- bigmax (bigmax)
- dimm (dimmed)
- slbo (slow border cells)
- CG7786 (uncharacterized protein)
- tj (traffic jam)
- hry (hairy)
- SREBP (Sterol regulatory element binding protein)
- net (net)
- Hesr (HES-related)
- vri (vrille)
- cwo (clockwork orange)
- Myc (Myc)
- Xbp1 (X box binding protein-1)
- Mnt (Mnt)
- emc (extra macrochaetae)
- Atf3
- Fer1 (48 related 1)
- Mondo (mondo)
- Pdp1 (PAR-domain protein 1)
- kay (kayak)
- gce (germ cell-expressed bHLH-PAS)
- Sidpn (similar to Deadpan)
- dysf (dysfusion)
- Oli (Olig family)
- Mitf (mitf)
- sima (similar)
- ac (achaete)
- CrebA (Cyclic-AMP response element binding protein A)
- tx (taxi)
- da (daughterless)

Immunoglobulin fold transcription factors (IG-TF) (16):
- Rel (Relish)
- H15 (H15)
- byn (brachyenteron)
- Dif (Dorsal-related immunity factor)
- mid (midline)
- Doc2 (Dorsocross2)
- org-1 (optomotor-blind-related-gene-1)
- NFAT (NFAT nuclear factor)
- RunxB (Runt related B)
- dl (dorsal)
- Doc3 (Dorsocross3)
- lz (lozenge)
- Doc1 (Dorsocross1)
- RunxA (Runt related A)
- bi (bifid)
- run (runt)

Unclassified dna binding domain transcription factors (DBDTF-U) (36):
- brk (brinker)
- bun (bunched)
- Camta
- CG11970 (uncharacterized protein)
- CG12659 (uncharacterized protein)
- CG15011 (uncharacterized protein)
- CG32772 (uncharacterized protein)
- CG9727 (uncharacterized protein)
- D1 (D1 chromosomal protein)
- dac (dachshund)
- Deaf1 (Deformed epidermal autoregulatory factor-1)
- E(bx) (Enhancer of bithorax)
- elB (elbow B)
- ewg (erect wing)
- fs(1)h (female sterile (1) homeotic)
- fuss (fussel)
- gem (gemini)
- grh (grainy head)
- Hsf (Heat shock factor)
- insv (insensitive)
- lilli (lilliputian)
- Mabi (Mabiki)
- Mrtf
- NC2alpha (Negative Cofactor 2alpha)
- NC2beta (Negative Cofactor 2beta)
- p53 (p53)
- Rfx (Rfx)
- row (relative of woc)
- Snoo (Sno oncogene)
- Stat92E
- stc (shuttle craft)
- Su(H) (Suppressor of Hairless)
- Tdg (Thymine DNA glycosylase)
- TfAP-2
- woc (without children)
- z (zeste)

Thap domain transcription factors (THAPTF) (4):
CG14965 CG14860 CG13894 Dlip2

Ets domain transcription factors (ETSTF) (8):
- Ets97D (Ets at 97D)
- Eip74EF (Ecdysone-induced protein 74EF)
- Ets65A (Ets at 65A)
- Ets98B (Ets at 98B)
- Ets96B (Ets96B)
- aop (anterior open)
- pnt (pointed)
- Ets21C (Ets at 21C)

Helix-turn-helix transcription factors (HTH) (146):
CG32006, so, toe, sd, btn, slp1, apt, eve, croc, CG8924, zen, fd96Ca, Dll, ara, Pbp95, vvl, E5, HGTX, Poxm, eyg, FoxP, CHES-1-like, oc, Vsx1, lov,
rib, Dfd, Gsc, CG34367, psq, CG34031, FoxL1, Antp, CG11294, bab2, CG18599, stwl, bap, Rx, CG9876, bsh, FoxK, Lmx1a, fd19B, dan, C15, HHEX, en, hth, fd59A,
Dr, Pph13, mirr, slp2, fd102C, ey, lbe, gsb, CG4328, onecut, ind, lab, Scr, toy, Myb, CG15696, Crg-1, repo, acj6, bcd, foxo, prd, B-H2, scro, ftz,
CG11085, zfh1, pros, slou, Ptx1, Ubx, Six4, pdm2, dve, Lim3, nub, exd, achi, ro, unpg, Bdp1, caup, Adf1, tup, retn, Hmx, zen2, dany, B-H1, BtbVII,
lms, fd3F, CG11617, Dbx, Poxn, danr, ct, pdm3, PHDP, fkh, al, zfh2, exex, Lim1, CG32532, Drgx, pb, CG15812, OdsH, gsb-n, vis, lbl, ap, fd96Cb, Dlip3,
CG3726, tin, sv, NK7.1, abd-A, otp, hbn, Awh, Vsx2, vnd, ems, inv, bin, bab1, cad, jumu, Eip93F, unc-4, Abd-B, Optix, H2.0

E2f transcription factors (E2FTF) (3):
- Dp
- E2f2
- E2f1

Glial cell missing transcription factors (GCM) (2):
gcm, gcm2

Zinc finger transcription factors (ZN-TF) (302):
ab, Aef1, Asciz, ATbp, az2, bdwf, Blimp-1, Boh1, bowl, br, Br140, btd, BuGZ, cas, cbt, Cf2, cg, CG10147, CG1024, CG10274, CG10321, CG10348, CG10366, CG10431, CG10462,
CG10543, CG10631, CG10654, CG10669, CG10959, CG10979, CG11247, CG11398, CG11456, CG11560, CG11695, CG11696, CG11902, CG11906, CG12054, CG12071, CG12219, CG12236, CG12299, CG1233, CG12391, CG12605, CG12744, CG12769, CG12942,
CG13123, CG13287, CG13775, CG14050, CG14441, CG14655, CG14667, CG14710, CG14711, CG15073, CG15269, CG1529, CG15336, CG15435, CG15514, CG15710, CG1602, CG1603, CG1647, CG1663, CG16779, CG16863, CG17186, CG17328, CG17359,
CG17361, CG17385, CG17568, CG17612, CG17801, CG17803, CG17806, CG1792, CG18011, CG18262, CG18265, CG18476, CG18764, CG2116, CG2120, CG2129, CG2202, CG2712, CG2889, CG30020, CG3032, CG30431, CG3065, CG31224, CG31365,
CG31388, CG31441, CG31612, CG32121, CG32767, CG3281, CG3407, CG34376, CG3847, CG42726, CG42741, CG4282, CG4318, CG43347, CG4360, CG43689, CG4374, CG44002, CG4424, CG4496, CG4707, CG4730, CG4820, CG4854, CG5245,
CG6254, CG6654, CG6689, CG6765, CG6791, CG6813, CG7101, CG7271, CG7368, CG7386, CG7691, CG7963, CG7987, CG8089, CG8159, CG8301, CG8319, CG8388, CG8478, CG8944, CG9215, CG9609, CG9890, CG9932, chinmo,
chn, ci, CkIIalpha-i1, Clamp, Cp190, Cph, crol, CTCF, D19A, D19B, dar1, dati, dbr, disco, disco-r, Dlip1, dmrt11E, dmrt93B, dmrt99B, Dref, drm, dsf, dsx, dwg, DZIP1,
EcR, eg, Eip75B, Eip78C, erm, ERR, esg, fru, ftz-f1, GATAd, GATAe, gl, Glut4EF, grau, grn, ham, hang, hb, her, Hinfp, hkb, Hnf4, Hr3, Hr38, Hr39,
Hr4, Hr51, Hr78, Hr83, Hr96, ich, idc, indra, jim, jing, Kah, ken, kipf, Klf15, klu, kmg, kni, knrl, Kr, Kr-h1, L, l(3)neo38, Lime, lmd, lola,
luna, M1BP, mamo, MBD-R2, Meics, MESR4, mld, MTA1-like, MTF-1, nerfin-1, nerfin-2, Neu2, Nnk, noc, nom, odd, Odj, opa, Opbp, ouib, ovo, pad, Paris, peb, pho,
phol, Phs, pita, Plzf, pnr, Prdm13, prg, pzg, ranshi, rgr, rn, salm, salr, scrt, sens, sens-2, seq, shn, sna, sob, Sp1, Spps, sqz, sr, srp,
Sry-beta, Sry-delta, ssp, su(Hw), sug, svp, tef, term, tio, tll, topi, trem, Trl, tsh, ttk, ush, usp, wdn, wek, wor, Zaf1, zf30C, zfh1, zfh2, Zif,
ZIPIC, zld

Mads-box transcription factors (MADSTF) (2):
bs, Mef2

Gene group: Transcription factors (TFS)
Identifier: FBgg0000745
Child terms with annotated genes: Mad homology domain transcription factors (MHTF) (4); High mobility group box transcription factors (HMGBTF) (24); Cbf domain transcription factor complex (CBFTF) (3); Basic domain transcription factors (BDTF) (80); Immunoglobulin fold transcription factors (IG-TF) (16); Unclassified dna binding domain transcription factors (DBDTF-U) (36); Thap domain transcription factors (THAPTF) (4); Ets domain transcription factors (ETSTF) (8); Helix-turn-helix transcription factors (HTH) (146); E2f transcription factors (E2FTF) (3); Glial cell missing transcription factors (GCM) (2); Zinc finger transcription factors (ZN-TF) (302); Mads-box transcription factors (MADSTF) (2)
